Disease: caudal regression syndrome
Species: Caenorhabditis elegans
Database: Alliance of Genome Resources disease annotations
Description: A physical disorder that is characterized by impairment of the development of the lower half of the body.
Identifier: DOID:0080700
Synonyms: agenesis of sacrum; caudal dysgenesis syndrome; caudal dysplasia sequence; caudal regression sequence; Hypoplasia of sacrum; Lumbosacral agenesis
Parent terms: is a physical disorder; is a meningocele; is a Multiple Abnormalities
Evidence codes: IEA electronic annotation

Associated genes (2):
- vang-1 (Vang-like protein): implicated via orthology, IEA based on VANGL1 (Hsa)
- zfp-2 (Zinc finger protein zfp-2): implicated via orthology, IEA based on Zbtb16 (Rno)
